# meiotic sister chromatid cohesion, centromeric

Organism: Bos taurus
Source: Gene Ontology annotations
Aspect: biological process
Evidence codes: IBA biological aspect of ancestor; IEA electronic annotation

The cell cycle process in which centromeres of sister chromatids are joined during meiosis.

Genes annotated directly (4):
- PPP2R1A (protein phosphatase 2 scaffold subunit Aalpha): involved in, IBA
- LOC132344360 (serine/threonine-protein phosphatase 2A 65 kDa regulatory subunit A): involved in, IBA
- BUB1B (BUB1 mitotic checkpoint serine/threonine kinase B): involved in, IBA
- MEIKIN (meiotic kinetochore factor): involved in, IEA

Identifier: GO:0051754
Synonyms: centromeric meiotic sister chromatin cohesion; meiotic sister chromatid cohesion at centromere; sister chromatid cohesion at centromere at meiosis I
Parent terms: is a meiotic sister chromatid cohesion; is a centromeric sister chromatid cohesion
